Organism: Drosophila melanogaster
Source: FlyEnrichr library GO Biological Process GeneRIF
Set type: genes linked to the term through PubMed papers that mention both

Genes (15):
Aps, Art1, awd, crb, Dhc64C, dnk, dpp, Ent2, ft, jhamt, msk, N, par-6, Rae1, Snup

Set: nucleoside transport (GO:0015858)
